mmu-miR-466f-5p
Mus musculus, Enrichr library TargetScan microRNA 2017

Set type: predicted targets of a microRNA
Resource: http://www.targetscan.org/

Genes (659):
Uba6, Elavl2, Il33, Evi5l, Arfgef2, Rnf144a, Fut9, Pdgfc, Fam13c, Slc6a7, Tmem259, Sppl3, Stk36, Tmem130, N4bp3, Slc17a4, Dcun1d5, Ralbp1, Cldn19, Slc18a1, Tmppe, Cask, Dtx1, Zfp618, Esr1,
Cd164, C16ORF52, Mef2c, Trarg1, Slit1, Btla, Prrg2, Arhgap5, Usp46, Adipor2, Lss, Nfx1, Cct3, Arl13a, Ccnd2, Sertad2, Jade2, Slc35d2, Sash3, Ubfd1, Pou4f2, Fbxl7, Auh, Ca3, C1ORF43,
Bicd2, Epha8, Trib2, Cep41, Neurog2, Cdc27, Peds1, Setd7, Ntng1, Cdh10, Thap2, Cygb, Sh3bgrl, Txnl4b, Commd7, Bmpr1b, Epn2, Spry4, Lmx1b, Cds2, Robo2, Mpv17, Grin2b, Pmp22, C7ORF71,
Mettl8, Ddx42, Wasf3, Dnai2, Rnf213, Ptprj, Col4a4, Syt14, Sash1, Heg1, Frmd4a, ZNF213, Osbpl9, Zfr, Kdm4a, C2ORF69, Tmem50a, ZNF236, Rbm33, Nme7, Nap1l5, Ankrd12, Ogdhl, Evpl, Ttc33,
Lmtk3, Ulk1, Ubald2, Zfp526, Unc5d, Hsd17b7, Josd1, Rbm12b1, Cep68, Letm1, Irx2, Ogdh, Twf1, Cplx3, Slain2, Bcap29, Tcf20, Klrd1, Susd5, Mgrn1, Hilpda, Tfdp1, Cbx5, Clec3a, Zdhhc3,
Foxa1, Polr2m, E2f3, Dpysl2, Ubn2, Zfp532, Sh3rf1, Unc5c, Fzd7, Rsu1, Dgcr2, Chst1, Slc44a5, Pmm1, Pbdc1, Myzap, Nudt3, Kank2, Klhl14, Rock2, Rab3b, Vax1, Mllt1, Blcap, Fbxw11,
Hras, Slc6a1, Zbtb47, Ikzf2, Susd6, Myoz3, Hook1, ZNF567, Samd4, Pdk1, St3gal5, Map9, Ppargc1a, Dclk1, Faxc, Znrf1, Psme3, Klf7, Lyst, Txndc5, Dbi, Snx20, Casp3, ZNF831, Stac2,
Sh3rf3, Sec61a1, Angptl2, Tut4, Trmt61a, Nr4a1, C21ORF91, Efna2, Osbpl11, Ankrd54, Rimkla, Cep112, Pex3, Mcc, Sirt5, Angptl7, Wdr20, Adam22, St18, Jade1, Wdr48, Tex22, Cend1, Stau1, Slc12a2,
Gng10, Ptgr3, PCDH11Y, Pip4k2a, Rab4a, Sfxn5, Txnl4a, Uhmk1, Sypl1, Nfatc3, Dll1, Col6a1, Rcan1, Mfap3l, Sys1, Tns1, Ednrb, Adam11, Steap2, Foxk1, Capn6, Gcnt1, Ank, Rgl2, Pcsk6,
Prkrip1, Akt2, Caln1, St3gal2, Tjp2, Plxna4, Qser1, Ino80d, Pds5b, Gns, Usp14, Otp, Thsd4, Wwox, Tm7sf3, Ube2ql1, Nsd2, Otulin, Rab11fip3, Efr3a, Dzip1, Myo10, Acvr1, Hhipl2, Ubtf,
Sox21, Shb, Tmprss11b, Ssh2, Gpr12, Nmrk2, Aff3, Bnip2, Syt13, Csmd1, Aicda, Vcan, Rxra, Tmem35a, Lrp2bp, Atxn3, Gja3, Ank3, Ramac, Bag5, Tub, Armc8, Zeb1, ZNF169, Zic1,
Kcnk5, Zfp750, Mapk8ip3, Rab39b, Gm13377, Ppp1r3b, Abi2, Ier5, Bicdl1, Scamp1, Tmem182, Pcnx2, Bloc1s5, Col4a3, Mia3, Calcoco1, Runx3, Mavs, Slc49a4, Rab28, Rph3al, Cd177, Arih1, Trmt9b, Fzd3,
Onecut2, Col5a2, Dnajb12, Xpo4, Trp73, Cxcr2, Rab11fip1, Col6a3, Uqcc1, Pura, Rbm11, Gna12, Armc1, Arhgap21, Tspan3, Adat2, Slc35f5, Uvrag, Oxsr1, Zc3h12c, Tshz3, Gpr161, Syt1, Col5a1, Kat6b,
Itprip, Sema3e, Plxdc1, Fzd4, Srp72, Marveld1, Sik3, Hsph1, Fryl, Zfp212, DHRS12, Baz2b, Fam217b, Dop1b, Usf3, Fbn2, Col4a1, Gcfc2, Nwd2, Cep350, Adgrf2, Selenof, Chrm3, Diablo, Acin1,
Ackr4, Cdpf1, Ccdc82, Fhdc1, Trim33, Elk4, Klhdc1, Sgcg, Rora, Syt11, Plcb1, Gabbr2, Slc36a2, Fam3c, Ncoa2, Slc1a2, Klf4, C9ORF152, Muc15, Abat, Cdk3, Arl8a, Xrcc1, C1qtnf7, Sned1,
Pmepa1, Traf6, Spsb1, C6ORF118, Tet2, Brwd3, Parn, Znhit3, Zbtb18, Fign, Kcnk10, Rundc3b, Pogk, Pitpnb, Mesd, Pkd2, Ube2r2, Pknox2, Pi4ka, Hao1, C10ORF90, Runx2, Igf2bp1, Il1r1, Chd9,
Ptchd1, Htr2c, Adipoq, Derl1, Otulinl, Foxf1, Igfbp4, Kif5a, Cyth3, Dcp2, Acaca, Pde10a, Oxnad1, Ikzf4, Pcdh11x, Hmgn5, Hr, Aqp1, Ica1, Nin, Ptpn14, Wdfy3, Slmap, Ppp1r3g, Stn1,
Limk1, Jrk, Oas2, Zfp277, Septin6, Bcl2l11, Lcor, Slc6a17, Prr14l, Hsd17b12, Tagln2, Vps13d, Sema4f, Ccnl2, T, Nap1l1, C6ORF222, Tbx5, Zfp329, Smad2, Selenok, Cx3cr1, Galnt2, Crhr2, Prrg4,
Tmem18, SIAH1, E2f7, RPS10-NUDT3, Ep300, Shc3, B4galt4, Rlim, Usp38, Cebpb, Hint1, Faap100, Tenm1, Naa30, Clmn, Fbxo31, Trim11, Zmiz1, Ppp2r3a, Rin2, Dagla, Prelid2, Tns3, Parp11, Gjd3,
Wdr33, Ldlrap1, Lsamp, Ercc4, Map1b, Slc46a3, C6ORF62, Sulf2, Kdm3b, Eogt, Kcna3, Chrna5, Kctd15, Brinp2, Kcnh2, Prpsap2, Arhgap32, Rflnb, Lgi3, Dcx, Gpc4, Rnf24, Brd4, Tmem87b, Cntnap2,
Zbtb9, Pcgf3, Dph5, Pou6f1, Bsdc1, Cfap97, Lgi2, Bahd1, DNAJC25-GNG10, Vash2, Nedd4, Mmp20, Vapb, Fkbp4, Slc35c1, Tanc1, Pate4, P4hb, Trip11, Ap5m1, Cds1, Etv6, Pan3, Cped1, Sec63,
Plp1, Papola, Trappc13, Lpcat2, Mamdc2, KIF4A, Kctd13, Mcu, Cit, Parpbp, Pitpnm2, Chodl, Spcs3, Slx9, Vps36, Plekhm3, Yod1, Gpr88, Adamts6, Arhgef3, Cadm2, Fnbp1l, Zbtb43, Adarb1, Gan,
Fam124a, Etf1, Asah1, Adcy1, Socs2, Paqr9, Npas4, Rab7, Col12a1, Zdhhc7, Ncapd3, Ajap1, Meaf6, Polr3e, Lrrk1, Clock, Otud4, Mdfic, Metap2, Sec14l5, Trim66, Fhod1, Klhl4, Rad54b, Pbx3,
Pcdh9, Mief2, Foxi1, C1ORF226, Rab31, Rhoq, Sgpl1, Maml3, Clec2l, Fgf14, Esyt2, Hycc1, Pdha1, Ncoa3, Miga1, Sfmbt2, Sec11a, Ipo9, Rnf182, Slc8b1, Usp13, Man1a2, Crebzf, Prkd3, Ect2,
Bmp3, Glis3, Slc1a7, Csf2rb, Ina, Cadm1, Chst2, Opa1, Bbs12, Manbal, Slc35d1, Arel1, Asap1, Bmp6, Ivns1abp, Ccdc91, Akap5, Slitrk4, Shroom3, Acvr2b, B3galnt1, Hpse2, Arhgap18, Lratd2, Plcxd3,
Igf1r, Zbtb41, Bend3, Sar1a, Ntrk2, Zfp609, Ttpal, Tor1aip1, Ppp1r14c, Rbpms2, Gli2, Trim55, Fstl5, Ak4, Myocd, Fndc3b, Hdac10, Gpn3, Osbp, Ap1g1, Tnks, Fgfbp3, Ephb1, Nfkbie, Scrn1,
Baalc, Ctdspl2, Exd1, Ube2d1, Reln, Nt5c2, Smc1a, Sh3gl2, Rsbn1
